ABLIM1
Homo sapiens, miEAA, NPInter mature

microRNAs (12):
- hsa-miR-148b-3p
- hsa-miR-944
- hsa-miR-615-3p
- hsa-miR-148a-3p
- hsa-miR-551b-3p
- hsa-miR-100-5p
- hsa-miR-331-3p
- hsa-miR-587
- hsa-miR-152-3p
- hsa-miR-656-3p
- hsa-miR-6835-3p
- hsa-miR-219a-2-3p
